Organism: Homo sapiens
Source: ScType database
Tissue: Intestine

Expressed markers (15):
MPZ FOXD3 SOX10 PTPRZ1 COL20A1 BCAN PLP1 TFAP2A RP4-792G4.2 CDH19 RLBP1 SOX2-OT GPR12 SOX2 SERPINA3

Cell type: ENS glia, Intestine
